# mesenchymal cell apoptotic process (GO:0097152)

Organism: Rattus norvegicus
Source: miEAA, GO Annotations indirect mature

microRNAs (3):
- rno-miR-206-3p
- rno-miR-101a-3p
- rno-miR-433-3p
